microRNA set: AC093734.1
Species: Homo sapiens
Database: miEAA, NPInter mature

microRNAs (11):
hsa-miR-760, hsa-miR-665, hsa-miR-326, hsa-miR-199a-5p, hsa-miR-18a-3p, hsa-miR-330-3p, hsa-miR-338-3p, hsa-miR-18b-5p, hsa-miR-199b-5p, hsa-miR-4735-5p, hsa-miR-346
